Organism: Homo sapiens
Source: Enrichr library Rummagene signatures
Set type: gene sets mined from supplementary tables of open-access papers
Resource: https://rummagene.com/

Labelled down (939):
FKBP3, TICRR, CHIC2, ZNF575, SALL1, GNPTG, SHROOM2, ZNF831, EDA2R, STX16, GREB1, AHR, DCXR, TRPM1, TOPORS, FABP3, CHST10, TMEM108, TJP3, DNAAF3, RPS27A, MGP, PRDM1, CEACAM7, VDAC2,
DELE1, GCN1, NHLRC2, GRWD1, ALKBH1, SNRPD3, DES, TOMM20, BTC, PCDHGA9, ZNF281, CABCOCO1, MAPK8, HSPA5, PKD1L1, TNNT2, COL4A1, SASH1, VASH2, TRIM35, SNCB, IFT43, RSPH6A, NDUFS7, RAB11FIP2,
CIITA, ANXA5, FCRLB, ADRB1, PFKM, CEACAM6, PPP1CA, ISL2, MSX1, CCNO, SRSF7, SLITRK1, PRKCZ, MT-CYB, EDEM2, ANKRD13B, FOXA3, ST6GALNAC3, PSG3, ARHGEF15, UQCRHL, ZBTB10, GPA33, SOX21, FER1L6,
FGFR4, TMEM38A, HYPK, ASF1A, TRIM26, GLCCI1, MTM1, ARHGAP31, SUCLG1, TEKT2, RINL, MYL3, NDUFB10, B3GNT4, TIPE2, HIGD1A, ARHGAP6, KIF3B, PLXNB3, NHERF4, ITGB7, SOD1, CYCS, YRDC, ID4,
EVPL, SLC10A4, UQCRH, LRRC25, RPL14, OTUD4, PKD2, S100A4, ZNF451, CHST4, ITGB8, UPP1, ARHGEF2, DRGX, SNW1, FGF11, EEF1A1, HDC, PLEK, RPAP3, EXOC3L2, KCNAB2, NDUFB5, WSCD1, PPOX,
ITPKB, ADGRB3, SLC25A15, C1QTNF3, HYI, LY6E, ZNF593, CPLX1, ATP6V1B2, VILL, SC5D, PRDX2, KRT77, MBTD1, TRNT1, ANKLE1, NIPA2, RASSF10, USP19, CTNNA1, SERPINB2, DDX43, DHRS7, ATP5PO, RPS18,
NOL9, RNF38, SLC67A2, XYLB, MS4A15, NDUFA8, DBI, PTCD3, BSG, CAPN2, LRRN2, DUSP12, PCSK9, MMADHC, DCLRE1B, PABPC1, CYC1, ZNF704, IGFN1, FGFR1OP2, PSAP, ACADL, HSPA13, HNRNPA1, SHANK3,
COL22A1, MYL2, PLA2G2C, GJA8, RSPH3, PNPLA1, TMEM169, RNF103-CHMP3, NFKBIZ, CKM, ACO2, SMAD1, SLC30A10, CBFB, RPL21, PYGM, LDHB, CACNG4, XRCC3, LMNA, KDM1A, GNAZ, IFIT1B, UQCRC2, ACYP1,
RPS6, CAMKK1, SACK1B, MMP11, POPDC2, AVL9, NDUFA13, SLC6A5, DHX30, HSPA4L, BICRAL, POR, CRTAC1, SLIT1, LPGAT1, ATP1A1, CUL2, CD247, CBR3, SDHC, MRPL11, YWHAE, F2RL1, MT-ND3, CYP46A1,
RIPOR3, STAC2, ATP5MF, SP140L, TRARG1, PLA2G4E, EXD2, LARP6, ENTPD8, GPR42, SEC22C, RPS7, FBXL7, SPATA1, CACUL1, PSG8, UQCRFS1, ACTR1A, ZNF648, PROB1, CBY2, HSD17B8, ANKRD33B, GPR157, MT-ND1,
TTC9B, GTPBP1, PCDH12, FBXO28, VCL, UROC1, SCML2, ZC3HAV1L, LAMA2, PNKD, PSMC3, USP8, NFATC1, PRKCI, MRNIP, PTX3, WDR19, TIFAB, MAP2, DOK1, CACNA1F, HNRNPU, ITFG1, TXN, ENDOG,
ADD2, GGH, SMDT1, STAG1, FOXI1, USP50, SPTBN1, ECEL1, HNRNPA1L2, RPS28, SOX10, TMPO, NEXN, NDUFB9, KAT8, NDUFB11, SLC25A29, TMEM184C, TLNRD1, RBM26, GHRHR, FAM186B, PEX11A, GSTP1, UQCRFS1P1,
IFIT1, CREG2, KLHL32, GGA2, MIER1, TMEM231, SYT15, EPB41L3, FDXACB1, TBCC, DEAF1, PSMB1, HAL, NOD2, ITGAL, RPL5, TP53INP2, SLC35D3, SOX7, RPL12, RPL37, SLMAP, YTHDF2, RBM11, TBC1D8,
DPEP1, USP51, ALDOA, OGDH, SOD2, ACLY, TRIM54, PRMT9, EYA2, PRDX3, TCEA1, ATP5F1B, CBX2, RPS5, GAD1, EYA3, SHISA2, RPS15, DLEU7, LATS2, SH2B2, SNRK, TMEM121, PDZD4, ORAI3,
ATP5IF1, PSMD11, B3GNT6, NME2, CALU, FGF10, TERF2, MAB21L2, NDUFC2, MSH2, TBC1D2B, ATP2A2, GUF1, BTBD6, ATP1B1, CS, STXBP4, ZBED3, ACTC1, PPM1B, CEACAM1, PRKCB, SEZ6L2, CCNG1, DIS3,
EAPP, TRIM7, ANKRD11, PCMTD2, NDUFC2-KCTD14, BDNF, XKR5, GLG1, KIF5B, GAS6, TNNI3, NOTUM, YEATS4, PPP4R3A, ADHFE1, SELENOH, EIF4G1, COX5A, EIF4G2, HIGD2B, RPS21, HIPK2, MTDH, TOR4A, DNAJC9,
YWHAH, OPN3, CIP2A, IL22RA1, ATP5F1A, CPE, RPS24, EIF4A2, CTBS, RXRG, VDAC1, IL17RE, SNAPC4, NEMP2, RPL18, NR2F6, DECR1, DDX4, TMEM70, DUOX2, PHYH, KCNV2, FAM222A, TSPAN33, PRDX1,
CDC5L, HNRNPA2B1, ST7, TSHZ1, COXFA4, ARHGEF3, NOC4L, COX6B1, CD81, NIT2, NME2P1, CRLS1, SALL3, GNG5B, GPI, FAM181B, KCNS2, CRB2, MEF2B, CCNQ, RHPN2P1, BEAN1, NDUFS3, SLC25A5, CANX,
DDX55, STK10, UQCR11, COX20, PHF19, DTX1, HSPA8, KLHL27, ASH1L, MYH7, DCLK2, ABCB9, NGFR, HTR5A, SYT2, TIMM17A, GLIS2, SMARCA5, NDUFB4, STOX2, SLBP, LRFN2, RPL26L1, PSMD7, SLC52A3,
SP140, GTF2A1, SPINK8, C1QBP, RASD2, TMEM54, VDAC3, FBXO2, ATP5MC3, TEAD1, SINHCAF, FIBIN, TCP1, SEPTIN7, SLC43A1, CLU, AMER1, H2AC8, FFAR3, ART3, PDE4A, GAS1, DNAJA2, TNR, IGSF9B,
HGFAC, NDUFB7, FGL2, CBX7, KPRP, NDUFA3, VGLL2, ABCG8, SPATC1, TPI1, UBTF, CTU1, CD93, CROCC, NUDT14, PELI2, CEBPD, LOXL4, TRANK1, CAPRIN2, TRIM72, ODAD4, TWSG1, ATRX, RTN4IP1,
CRLF1, PIM2, HNRNPA1L3, GTPBP10, HINT1, FGD2, MYH6, PIF1, MYO1A, RYR2, UBE3A, GAL3ST1, ADCY9, CHST6, TOMM7, HSPA14, FTSJ1, PDLIM5, ROMO1, PSMC6, MAMDC4, DACT2, MB, LAMC1, APBA2,
COX6A2, ADCY1, MAP6, PTPN12, TAS1R1, TMEM114, CCT8, GPX1, PEX3, PSG7, NDUFA1, DRC7, FAM161A, CSTB, COX5B, MTA2, MT-ND4, PARP1, PDHA1, RHBDL1, MATCAP1, MROH7, ENHO, NRAP, NRP1,
PSG4, DYSF, PPM1K, MYO5C, PCSK2, ATP5MC2, ARC, ZKSCAN5, NSUN5, EFCAB6, ZC3H12A, RPL19, NDUFS4, NFE2L1, ADRA2B, ILDR2, TM6SF2, CHCHD10, TMEM132C, PDE4DIP, NDUFAB1, MDH1, STX11, EEF2, AHNAK,
NDUFA6, TTC9, STK11, GNG5, EPS8L2, ECH1, HADHB, NDUFA10, ACADM, STRN4, EEF1A1P5, ATP5MGL, TBCA, EMILIN2, RTL9, CHCHD5, CRB1, COP1, CCNK, SEMA4A, CLASP1, MSI2, HIGD2A, STXBP3, CAVIN3,
PSMA6, RAD18, ATP5PF, PHLDA1, DMPK, GSX2, CDS1, NDUFB8, TRPV4, FASTK, ATP5MG, RCOR1, NDRG2, COX8A, EIF4A1, KIFAP3, SORBS2, CHMP3, CKAP4, BLMH, VCAM1, PABPC3, XKR7, ACBD6, COX6A1,
KIF24, GRIN2C, ICE1, DTNA, PIGO, ABCC4, STXBP2, YLPM1, ABCG5, ETFB, BZW2, HK2, VCP, DACT1, RPL4, CAPN15, SCARB1, RPL24, NTRK1, DPYSL4, TAMALIN, QRICH1, KGD4, CDH4, NME1-NME2,
DLEC1, NT5DC3, STIP1, MED17, FKBP2, BANF1, F2, CCT4, MMD, ARHGAP45, CNP, AHCTF1, SLC45A3, UQCC2, KCNK15, UBC, PSPC1, SEMA3G, B4GALNT1, PHF14, PKP4, PSD, ZFP36L1, PDLIM3, PLD6,
RPS8, FRMPD1, TNNI1, CATIP, NDUFS2, ROCK2, HADH, MDH2, DSC3, CACNG2, PPAN, NDUFS1, EXOC8, SOD3, PSME4, BRAP, PIGH, ANKRD1, PURG, PSMA4, SDHB, UBL5, AKR1B1, PRPS1, CHRNA10,
ACAT1, MANEAL, CNR1, SMC4, MPC1, DCUN1D1, NDUFA2, EHD4, NDUFA5, PLEKHO1, NKX2-4, SYT15B, MACROH2A1, GPR179, PKMYT1, UQCRQ, TDRD6, RPS25, SLC25A23, PBX1, CLCA1, SLC25A3, PPAN-P2RY11, NPM1, MBNL1,
DMTN, GZMB, MRPL52, MOCS3, ATP5MC1, GUCY2D, PAPPA2, COX4I1, NET1, RPL22, NDUFA7, HSPB6, NF2, TNFRSF1B, PSMB5, TP73, SETD4, UNC5A, CAT, MAP4K3, PHF7, BORCS8-MEF2B, RPL26, RPS10, ETFDH,
NDUFV1, SKIC2, CAPN11, PRKACA, TESC, BTBD1, COX7B, GUCA1B, GLRB, GNA14, EIF2S2, CARNS1, GPC1, ACOT7, AGAP3, NME7, COQ8A, EFCAB11, RNF128, KANK3, PSG6, VPS33A, ATXN2L, IDH2, ARHGAP4,
SLC6A15, NDUFV3, SLC44A1, ATP5MK, YBX3, ACADVL, ICAM5, RPL27, HSP90AB3P, AUH, NSUN5P2, LRRC41, ABCA4, SLF2, GZMH, RGS9BP, LGI3, TRIP12, PSG9, OSBPL8, BCKDK, F2R, RHPN2, CHAF1A, SERPING1,
BTF3L4, CFAP57, CEACAM5, ATP5F1D, GAS2L3, DARS1, ITGA2B, SUB1, NRROS, FGD5, RNF43, ANKMY2, PAIP1, FAM163A, FAM110D, PAK1IP1, RPL30, TMEM86B, MRFAP1, NPDC1, NDUFV2, PBRM1, SURF4, MRFAP1L1, RPL39,
FUT7, KCNH1, CHPF2, RHCG, RPS14, CAMSAP3, CELSR2, NACA, E2F7, DCP2, NDUFB3, MRM1, PRPF40B, HSP90AB1, PRKAR1A, BRD8, TECTA, CHST5, FAU, MLYCD, PLCH2, USP4, MRPL35, TDRKH, CLTB,
B3GNT3, HPCA, MGRN1, FGR, PCDH15, UQCRC1, RRS1, FXYD1, TTBK2, MLLT10, SPINT1, ROS1, SIRAL2, ST8SIA1, PABIR1, TMEM229A, DNAAF10, PSG1, TIMM10, MCPH1, CCDC180, FAM162A, AQP9, RBM15B, SQSTM1,
RHOQ, RPS3, CAVIN1, GAPDH, AZI2, LCK, PDZRN3, HADHA, RPS11, MIX23, HSPA1L, LRRC17, RPL9, ATP5PD, WIPF1, GJA1, PDZD9, ACTN2, SRPX, ZDHHC3, BLTP3A, IL12RB1, MRPL41, HSPE1, LINGO3,
NDUFB6, UNC79, PIGN, GIPC2, SLC25A4, SLC9A6, H2AC4, PSMA7, RACK1, CAPRIN1, GDF10, UCP2, ASB18, EPM2A

Set: PMC6928094-395 2019 765 MOESM6 ESM.xlsx-DEGs AR1 Vs AR7-List Of Differentially Expressed Genes In AR1 Vs AR7 Negative Value Means Down-Regulation In AR1
Study: PMC6928094
